# sodium:potassium:chloride symporter activity

Organism: Canis lupus familiaris
Source: Gene Ontology annotations
Aspect: molecular function
Evidence codes: IBA biological aspect of ancestor; IEA electronic annotation

Enables the transfer of a solute or solutes from one side of a membrane to the other according to the reaction: Na+(out) + K+(out) + Cl-(out) = Na+(in) + K+(in) + Cl-(in).

Genes annotated directly (3):
- SLC12A1 (solute carrier family 12 member 1): enables, IBA; IEA
- SLC12A2 (solute carrier family 12 member 2): enables, IBA; IEA
- SLC12A3 (solute carrier family 12 member 3): enables, IBA; IEA

Identifier: GO:0008511
Synonyms: sodium/potassium/chloride symporter activity
Parent terms: is a potassium:sodium symporter activity; is a sodium:chloride symporter activity; is a potassium:chloride symporter activity
